Organism: Homo sapiens
Source: miEAA, GO Annotations indirect mature

microRNAs (2):
- hsa-miR-26b-5p
- hsa-miR-335-5p

microRNA set: acid secretion (GO:0046717)
